Organism: Homo sapiens
Source: Gene Ontology annotations (part 3 of 4)
Aspect: cellular component
Evidence codes: EXP inferred from experiment; HDA high-throughput direct assay; HTP high-throughput experiment; IBA biological aspect of ancestor; IC inferred by curator; IDA direct assay; IEA electronic annotation; IGI genetic interaction; IMP mutant phenotype; IPI physical interaction; ISS sequence or structural similarity; NAS non-traceable author statement; TAS traceable author statement

Genes annotated directly, continued:
- SDHAF1: is active in, IBA | located in, IDA; IDA PMID:19465911; HTP PMID:34800366; IEA
- OXCT2 (3-oxoacid CoA-transferase 2): is active in, IBA | located in, IDA PMID:11756565; HTP PMID:34800366; IEA
- DELE1: is active in, IBA | located in, IDA PMID:10942595; IDA PMID:20563667; EXP PMID:32132706; IDA PMID:32132706; 4 more
- ECH1: is active in, IBA | located in, IDA; HTP PMID:34800366; IEA
- NDUFAF6: is active in, IBA | located in, HTP PMID:34800366
- ISOC2: located in, HTP PMID:34800366
- COX19: located in, IDA PMID:23345593; IDA PMID:23676665; HTP PMID:34800366; IEA
- RAD51C: located in, IDA; IDA PMID:20413593; IEA
- COX6B2: is active in, IBA | located in, HTP PMID:34800366; IEA
- GHITM: located in, IDA; HTP PMID:34800366
- HMGCL (3-hydroxy-3-methylglutaryl-CoA lyase): is active in, IBA | located in, HTP PMID:34800366; IDA PMID:9869651; IEA
- DCXR: located in, HTP PMID:34800366
- TIMM13: located in, IDA; HTP PMID:34800366
- GLUD2: is active in, IBA | located in, IDA; IDA PMID:18688271; HTP PMID:34800366
- PAM16: located in, IDA; HTP PMID:34800366
- HTATIP2: is active in, IBA | located in, HTP PMID:34800366
- SDHAF3: is active in, IBA | located in, HTP PMID:34800366; IEA
- TOMM22: located in, IDA; HTP PMID:34800366
- NADK2: is active in, IBA | located in, IDA; IDA PMID:23212377; HTP PMID:34800366; IEA
- MICOS13: located in, IDA; HTP PMID:34800366
- SLC11A2: located in, IDA; HTP PMID:34800366
- BCKDHB: located in, IDA; IMP PMID:2022752; HTP PMID:34800366
- COA8 (cytochrome c oxidase assembly factor 8): is active in, IBA | located in, IDA PMID:25175347; HTP PMID:34800366
- IDH3A: is active in, IBA | located in, IDA; NAS PMID:14555658; HTP PMID:34800366; IEA
- CKMT2: is active in, IBA | located in, HDA (part of skeletal muscle tissue) PMID:20833797; TAS PMID:2324105; HTP PMID:34800366
- TRAF3IP3: is active in, IDA PMID:31390091
- IMMT: located in, IDA; HDA (part of skeletal muscle tissue) PMID:20833797; IDA PMID:25781180; IDA PMID:25997101; 2 more
- NSUN2: located in, IDA PMID:31276587; IDA PMID:31287866; HTP PMID:34800366; IEA
- C0HM83: located in, IDA PMID:36127429; IEA
- PYROXD2: located in, HTP PMID:34800366
- PPP2R1A (protein phosphatase 2 scaffold subunit Aalpha): located in, NAS PMID:11007961
- YARS2: is active in, IBA | located in, IDA; NAS PMID:10810093; TAS PMID:15779907; IC PMID:20598274; 1 more
- ERBB4: located in, IDA PMID:16778220; IEA
- PPP6C: located in, EXP PMID:29053956; IEA
- DNAJC15: located in, HTP PMID:34800366; IEA
- MTERF3: is active in, IBA | located in, IDA; IDA PMID:17662942; EXP PMID:23300484; HTP PMID:34800366; 1 more
- PIGBOS1: located in, HTP PMID:34800366
- CRLS1: is active in, IDA PMID:38322995; IBA | located in, IDA PMID:16716149; HTP PMID:34800366
- COX10: is active in, IBA | located in, IDA; IC PMID:14607829; HTP PMID:34800366; IEA
- SPRYD4: located in, HTP PMID:34800366
- SLIT3: located in, NAS PMID:11443047
- DARS2: is active in, IBA | located in, IDA; TAS PMID:15779907; HTP PMID:34800366
- CMPK2: is active in, IBA | located in, IDA; IDA PMID:17999954; EXP PMID:34142025; HTP PMID:34800366; 3 more
- AURKAIP1: is active in, IBA | located in, IDA; HTP PMID:34800366
- LTAP1: located in, IDA; IDA PMID:31540829; IEA
- MRPL28: located in, IDA; EXP PMID:25278503; IDA PMID:28892042; HTP PMID:34800366; 1 more
- TSFM: is active in, IBA | located in, IDA; HTP PMID:34800366; TAS PMID:7615523; IEA
- ATP5PB: located in, IDA; IC PMID:12110673; HDA (part of skeletal muscle tissue) PMID:20833797; HTP PMID:34800366; 1 more
- FEM1A: is active in, IDA PMID:19406122 | located in, IEA
- ATP5F1E: located in, IC PMID:12110673; HTP PMID:34800366; IEA
- GPX4: is active in, IBA | located in, HTP PMID:34800366; ISS; IEA
- FAM185A: located in, HTP PMID:34800366
- UQCC5: located in, HTP PMID:34800366
- ACADSB (acyl-CoA dehydrogenase short/branched chain): is active in, IBA | located in, IDA; IDA PMID:11013134; HTP PMID:34800366; TAS PMID:7698750; 1 more
- SLC39A9: located in, EXP PMID:25014355; IDA PMID:34555425; IEA
- DUSP11: located in, HTP PMID:34800366
- CLPB: is active in, IBA | located in, HTP PMID:34800366
- KANK2: located in, IDA PMID:22371500; IEA
- PARS2: is active in, IBA | located in, HTP PMID:34800366
- TARDBP (TAR DNA binding protein): located in, EXP PMID:28794432; EXP PMID:33031745; IEA
- ACSL1: located in, IDA PMID:22022213; HTP PMID:34800366; ISS (part of fibroblast; part of adipocyte); IEA
- ACOT7: located in, EXP PMID:12435388; IEA
- ACOT2: located in, IDA PMID:16940157; HTP PMID:34800366; IEA
- DGAT2: colocalizes with, ISS; IEA
- MUTYH: located in, HTP PMID:34800366; IEA
- NIPSNAP1: is active in, IBA | located in, HTP PMID:34800366; ISS; IEA
- MRPL17: located in, EXP PMID:25278503; EXP PMID:25838379; IDA PMID:28892042; HTP PMID:34800366; 1 more
- CLUH: located in, HTP PMID:34800366
- PSEN1: located in, IDA PMID:12377771
- TOMM6: located in, IDA; HTP PMID:34800366
- PLN: located in, HDA (part of skeletal muscle tissue) PMID:20833797
- CYP11B1: located in, IDA PMID:2256920; HTP PMID:34800366; IEA
- MRPS16: located in, IDA; EXP PMID:25838379; HTP PMID:34800366; IEA
- UQCRC2: is active in, IBA | located in, IDA; HDA (part of skeletal muscle tissue) PMID:20833797; HTP PMID:34800366; IEA
- ARL10: located in, HTP PMID:34800366
- NLRX1: is active in, IBA | located in, IDA; HTP PMID:34800366
- TRAK1: is active in, IBA | located in, IDA PMID:15644324; EXP PMID:16630562; IDA PMID:18675823; IDA PMID:19528298; 1 more
- NAXE: is active in, IBA | located in, HTP PMID:34800366; IEA
- IFI27L2: located in, HTP PMID:34800366
- SLC25A39: is active in, IBA | located in, HTP PMID:34800366
- COX8A (cytochrome c oxidase subunit 8A): is active in, IBA | located in, HTP PMID:34800366
- DHODH: located in, IDA; HTP PMID:34800366
- MRPS23: is active in, IBA | located in, IDA; EXP PMID:25838379; HTP PMID:34800366; IEA
- CXorf38: located in, HTP PMID:34800366
- FH: is active in, IBA | located in, IDA; HDA (part of skeletal muscle tissue) PMID:20833797; EXP PMID:27037871; IDA PMID:27037871; 3 more
- WWOX: located in, EXP PMID:14695174; ISS; IEA
- PC: is active in, IBA | located in, IDA; IDA PMID:16729965; HTP PMID:34800366
- CASP8: located in, TAS PMID:10891503
- TMEM143: is active in, IBA | located in, IDA; HTP PMID:34800366
- SLC25A24: is active in, IBA | located in, IDA; IDA PMID:15054102; IDA PMID:15123600; IDA PMID:22015608; 3 more
- VPS13A: is active in, IEA | located in, IDA; HTP PMID:34800366
- BAK1: located in, HTP PMID:34800366; IDA PMID:9843949; IEA
- SDE2: located in, HTP PMID:34800366
- NUDT9: is active in, IDA PMID:37343711; IBA | located in, IDA; EXP PMID:12427752; HTP PMID:34800366; IDA PMID:37343711; 1 more
- DDAH2: is active in, IBA | located in, IDA; EXP PMID:33850055; IEA
- SDHC: located in, TAS PMID:2302193; HTP PMID:34800366; IEA
- HADH: is active in, IBA | located in, IDA; HTP PMID:34800366; TAS PMID:8687463; IEA
- MYG1: located in, IDA PMID:19014353; IDA PMID:20377893; HTP PMID:34800366
- TMEM126B (transmembrane protein 126B): is active in, IBA | located in, IDA; HTP PMID:34800366
- NIT1: located in, HTP PMID:34800366; IEA; ISS PMID:9671749
- CNP: located in, IDA PMID:38167610; IEA
- DGLUCY: located in, HTP PMID:34800366
- BCKDHA: located in, TAS PMID:11839747; HDA (part of skeletal muscle tissue) PMID:20833797; HTP PMID:34800366
- NUDT1: located in, IDA PMID:12857738; HTP PMID:34800366
- TAMM41: is active in, IDA PMID:38322995; IBA | located in, HTP PMID:34800366
- GTPBP6: located in, HTP PMID:34800366
- GOT2: is active in, IBA | located in, HDA (part of skeletal muscle tissue) PMID:20833797; HTP PMID:34800366; IDA PMID:9537447; ISS; 1 more
- GJA1: located in, IDA (part of cardiac muscle cell) PMID:15919068; IDA PMID:29163229
- PISD: is active in, IBA | located in, IDA PMID:30858161; IDA PMID:33593792; HTP PMID:34800366; IEA
- SLC25A40: is active in, IBA | located in, HTP PMID:34800366
- CMC2: is active in, IBA | located in, IDA; IDA PMID:20220131; HTP PMID:34800366; IEA
- SARM1: is active in, IDA PMID:23885119; IDA PMID:36239430; IBA | located in, IDA; EXP PMID:20306472; IDA PMID:22145856; HTP PMID:34800366; 1 more
- FATE1: located in, EXP PMID:26567849; EXP PMID:27402544; IEA
- NLN: is active in, IDA PMID:29183787 | located in, HTP PMID:34800366
- YRDC: is active in, IDA PMID:29760464; IBA | located in, HTP PMID:34800366; IEA
- MRM3: located in, IDA; EXP PMID:24036117; EXP PMID:25009282; HTP PMID:34800366; 1 more
- PLA2G6: is active in, IDA PMID:38322995; IBA | located in, ISS; IEA
- ME2: is active in, IBA | located in, IDA; HTP PMID:34800366
- COX16: located in, IDA; HTP PMID:34800366
- SLC25A19: is active in, IBA | located in, IDA; IDA PMID:15539640; IDA PMID:31506564; HTP PMID:34800366
- MT-CO1: located in, IDA; HTP PMID:34800366; IEA
- IARS2: is active in, IBA | located in, IDA; HTP PMID:34800366
- BNIP3: located in, IDA PMID:18371312; HTP PMID:34800366; IDA PMID:7954800; IDA PMID:9396766; 2 more
- NUDT6: is active in, IDA PMID:37343711 | located in, EXP PMID:17569023; HTP PMID:34800366; IDA PMID:37343711; IEA
- SOD2: is active in, IBA | located in, IDA; IDA PMID:12551919; HTP PMID:34800366; IEA
- TIMM9: located in, IDA; HTP PMID:34800366
- TOP3A: located in, HTP PMID:34800366
- OAS1: located in, IDA (part of cellular response to interferon-beta) PMID:25205466; IDA (part of cellular response to interferon-beta) PMID:31817188; IEA
- CEND1: colocalizes with, IDA PMID:11311134
- TOMM40: located in, IDA; HTP PMID:34800366
- ABCE1: located in, IDA PMID:11585831; IEA
- GPS2 (G protein pathway suppressor 2): located in, IDA PMID:29499132; IEA
- PRIMPOL: located in, HTP PMID:34800366
- ARMC10: is active in, IBA | located in, IDA; HTP PMID:34800366; IEA
- MPST: is active in, IBA | located in, HTP PMID:34800366; ISS; IEA
- AKAP10: is active in, IBA | located in, HTP PMID:34800366; IEA
- ECHDC3: is active in, IBA | located in, HTP PMID:34800366; ISS; IEA
- TMEM160: located in, HTP PMID:34800366
- GRHPR: located in, HTP PMID:34800366
- TMEM141: located in, IDA; HTP PMID:34800366
- OPA3 (outer mitochondrial membrane lipid metabolism regulator OPA3): is active in, IBA | located in, IDA; NAS PMID:11668429; HTP PMID:34800366; IEA
- ISCA1: is active in, IBA | located in, IDA PMID:22323289; HTP PMID:34800366; IEA
- TIMM50 (translocase of inner mitochondrial membrane 50): is active in, IDA PMID:32848200 | located in, IDA; HTP PMID:34800366
- FAHD1: is active in, IBA | located in, IDA; IDA PMID:21878618; HTP PMID:34800366; IEA
- MYO19: located in, IDA; IDA PMID:23568824; IDA PMID:25447992; HTP PMID:34800366
- ACACB: is active in, IBA | located in, IDA PMID:10677481; IEA
- PRORP: located in, IDA; IDA PMID:29880640; HTP PMID:34800366; IEA
- BOLA1: is active in, IBA | located in, IDA PMID:22746225; NAS PMID:22746225; HTP PMID:34800366; IEA
- RALBP1: located in, IDA PMID:21822277; IEA
- UQCRFS1: located in, HDA (part of skeletal muscle tissue) PMID:20833797; IDA PMID:31883641; HTP PMID:34800366
- TMEM11 (transmembrane protein 11): located in, IDA; HTP PMID:34800366
- NRDC: located in, EXP PMID:28017472; IEA
- AKR1B1 (aldo-keto reductase family 1 member B): located in, HTP PMID:34800366
- CDK5RAP1: is active in, IBA | located in, IDA; EXP PMID:22422838; HTP PMID:34800366; IEA
- QRSL1: is active in, IBA | located in, IDA PMID:19805282; HTP PMID:34800366; IEA
- METTL15: is active in, IDA PMID:32371392 | located in, HTP PMID:34800366
- MRPL53: located in, IDA; EXP PMID:25278503; EXP PMID:25838379; IDA PMID:28892042; 2 more
- PMPCB: located in, IDA; IDA PMID:22354088; NAS PMID:32443488; HTP PMID:34800366; 1 more
- NDUFA6 (NADH:ubiquinone oxidoreductase subunit A6): located in, HTP PMID:34800366
- UCP2: located in, IDA; HTP PMID:34800366
- CKMT1A: is active in, IBA | located in, TAS PMID:2914937; HTP PMID:34800366
- TSPO: located in, HTP PMID:34800366; IDA; IEA
- C2orf69: is active in, IBA | located in, IDA PMID:33945503; HTP PMID:34800366
- PLPBP: located in, HTP PMID:34800366
- NLRP3: located in, EXP PMID:21124315; IDA PMID:23582325; IEA
- ALDH1L2: is active in, IBA | located in, IDA; IDA PMID:20498374; HTP PMID:34800366; IEA
- MTHFD1: located in, TAS PMID:3528153
- HSD17B8: located in, HTP PMID:34800366; IEA
- IDH3G: is active in, IBA | located in, IDA; NAS PMID:14555658; HTP PMID:34800366; IDA PMID:40119724; 2 more
- CHCHD1: is active in, IBA | located in, IDA; EXP PMID:23908630; HTP PMID:34800366; IEA
- CAMK2A: located in, ISS (part of heart); IEA
- PDSS2: is active in, IBA | located in, HTP PMID:34800366; IEA
- RSAD1: located in, HTP PMID:34800366; IEA
- UBB: located in, IDA PMID:17571083
- PTGES2: is active in, IBA | located in, IDA; HDA (part of skeletal muscle tissue) PMID:20833797; HTP PMID:34800366
- OXA1L: located in, IDA; HTP PMID:34800366
- POLDIP2 (DNA polymerase delta interacting protein 2): located in, IDA; HTP PMID:34800366; IEA
- ACADM: is active in, IBA | located in, IDA; TAS PMID:1731887; HTP PMID:34800366; IEA
- SLC25A25: is active in, IBA | located in, IDA; IDA PMID:15054102; IDA PMID:15123600; HTP PMID:34800366; 1 more
- COMTD1: located in, HTP PMID:34800366
- MPV17L2: is active in, IBA | located in, HTP PMID:34800366
- SMCP: located in, HTP PMID:34800366; ISS
- GLUD1: is active in, IBA | located in, IDA; IDA PMID:15578726; IDA PMID:19448744; HTP PMID:34800366; 1 more
- HSP90AA1: located in, IDA PMID:25609812; IEA
- NIPSNAP3A: is active in, IBA | located in, HTP PMID:34800366
- FEN1: located in, IDA PMID:18995831; IEA
- NDUFS4 (NADH:ubiquinone oxidoreductase subunit S4): is active in, IBA | located in, IDA; IDA PMID:31206022; HTP PMID:34800366
- MT-ATP6: located in, IC PMID:12110673; HTP PMID:34800366
- SLC25A1: is active in, IBA | located in, HTP PMID:34800366; IEA
- HSD17B7: located in, HTP PMID:34800366
- HTN3: is active in, IBA | located in, EXP PMID:32225006; IDA PMID:32225006; IEA
- HTRA2 (HtrA serine peptidase 2): is active in, IBA | located in, IDA; IDA PMID:11583623; IDA PMID:11602612; IMP PMID:11604410; 3 more
- PLD5: located in, IDA PMID:39423811
- TRIM24: located in, EXP PMID:32324863; IEA
- HTN1: is active in, IMP PMID:32225006; IDA PMID:35970844; IBA | located in, IDA PMID:32225006; IEA
- MLLT11: located in, HTP PMID:34800366
- AKAP1: is active in, IBA | located in, IDA; HTP PMID:34800366; ISS; IEA
- CAPRIN2: located in, IDA PMID:14593112; IEA
- GLYCTK: located in, EXP PMID:16753811; HTP PMID:34800366
- MRPL35: is active in, IBA | located in, EXP PMID:25278503; EXP PMID:25838379; IDA PMID:28892042; HTP PMID:34800366; 1 more
- ACAD10: is active in, IBA | located in, NAS PMID:21237683; HTP PMID:34800366; IDA PMID:40537578
- PRKCD: located in, EXP PMID:12649167; IEA
- SIRT5: is active in, IBA | located in, IDA; IDA PMID:16079181; IDA PMID:23806337; HTP PMID:34800366; 1 more
- ENOSF1: located in, HTP PMID:34800366; IEA
- MRPL55: located in, EXP PMID:25838379; IDA PMID:28892042; HTP PMID:34800366; IEA
- ALDH6A1: is active in, IBA | located in, IDA; NAS PMID:1527093; HTP PMID:34800366; IEA
- NME6: is active in, IBA | located in, IDA PMID:10618642; HTP PMID:34800366; IEA
- MRPL22: located in, EXP PMID:25278503; IDA PMID:28892042; HTP PMID:34800366; ISS; 1 more
- PRELID1: located in, IDA; HTP PMID:34800366; ISS; IEA
- RAB40AL: located in, EXP PMID:12145744; IDA PMID:22581972; IEA
- UCP3: located in, HTP PMID:34800366; TAS PMID:9180264; IEA
- MRS2: located in, IDA PMID:11401429; HTP PMID:34800366; IEA
- CA5B: is active in, IBA | located in, IDA; IDA PMID:10409679; TAS PMID:10409679; HTP PMID:34800366; 1 more
- MIX23: is active in, IBA | located in, HTP PMID:34800366
- MAPK1: located in, TAS PMID:19565474; IEA
- MGST1: is active in, IBA | located in, IDA PMID:20727966
- WDR81: is active in, IBA | located in, IDA PMID:28404643; IEA
- ATG13: located in, IDA PMID:21855797
- HUWE1: located in, EXP PMID:30217973; IEA
- MIEF2: located in, IDA PMID:23921378; HTP PMID:34800366
- ACSM3: located in, IDA PMID:11772874; HTP PMID:34800366; IEA
- POLG: located in, IDA; EXP PMID:10827171; HTP PMID:34800366; TAS PMID:8884268; 1 more
- ATP5F1D: located in, IDA; IC PMID:12110673; NAS PMID:12887009; HTP PMID:34800366; 1 more
- BID: is active in, IBA | located in, IDA; TAS PMID:9727491; IEA
- ACOT13: located in, HTP PMID:34800366; ISS; IEA
- TIMM44: located in, IDA; HTP PMID:34800366
- PCBD2: located in, HTP PMID:34800366
- TOP1MT: located in, IDA; HTP PMID:34800366; IEA
- MTO1 (mitochondrial tRNA translation optimization 1): is active in, IBA | located in, HTP PMID:34800366; ISS; IEA
- GLRX5: is active in, IDA PMID:20364084 | located in, IDA; NAS PMID:22746225; HTP PMID:34800366; ISS; 1 more
- PTRHD1: located in, HTP PMID:34800366
- NDUFAB1: is active in, IBA | located in, IDA; EXP PMID:12611891; NAS PMID:27519411; EXP PMID:28892042; 2 more
- MRPL34: located in, IDA; EXP PMID:25278503; EXP PMID:25838379; IDA PMID:28892042; 2 more
- MAPT: located in, TAS (part of neuron; part of brain; part of somatodendritic compartment) PMID:28386764
- AKR1B15: is active in, IBA | located in, EXP PMID:25577493; IDA PMID:25577493; IEA
- MRPL57: located in, IDA; EXP PMID:25278503; EXP PMID:25838379; IDA PMID:28892042; 2 more
- HARS2: is active in, IBA | located in, IDA; IDA PMID:21464306; HTP PMID:34800366; IEA
- GATM: located in, IDA; HTP PMID:34800366
- NDUFB1: located in, IDA; HTP PMID:34800366; IEA
- NUDT8: is active in, IBA | located in, HTP PMID:34800366; ISS; IEA
- FAHD2B: located in, HTP PMID:34800366; ISS; IEA
- MTFR2: is active in, IBA | located in, HTP PMID:34800366; ISS; IEA
- GCSH: is active in, IBA | located in, TAS PMID:3348809; HTP PMID:34800366; EXP PMID:36190515; IEA
- GSTK1: is active in, IBA | located in, HTP PMID:34800366; IEA
- NDUFAF4: is active in, IBA | located in, IDA; IDA PMID:18179882; HTP PMID:34800366; IEA
- RTL10: is active in, IBA | located in, IDA PMID:23055042; IEA
- CDK1: located in, TAS PMID:19917720; IEA
- GATD3: is active in, IBA | located in, HTP PMID:34800366
- MRPS18B: located in, IDA; EXP PMID:25838379; HTP PMID:34800366; IEA
- SMIM8: located in, HTP PMID:34800366
- FDX1: is active in, IBA | located in, IDA; TAS PMID:2969697; HTP PMID:34800366
- C15orf40: located in, HTP PMID:34800366
- TMEM70: located in, IDA; HTP PMID:34800366
- PLEKHN1: located in, IDA PMID:27616329; IDA PMID:29531808; IEA
- COX8C: is active in, IBA | located in, IDA PMID:12762575; HTP PMID:34800366
- MECR: is active in, IBA | located in, IDA; IDA PMID:12654921; HTP PMID:34800366; IDA PMID:37653044; 1 more
- MCCC1: is active in, IBA | located in, IDA; HTP PMID:34800366
- MIEN1: located in, HTP PMID:34800366
- TIMM22: located in, HTP PMID:34800366
- MGST3: located in, HTP PMID:34800366
- FASTK: located in, IDA; HTP PMID:34800366; IEA
- LAP3: located in, HTP PMID:34800366
- TRIM31: located in, EXP PMID:18773414; IDA PMID:27992402; IEA
- MT-ND4L: located in, HTP PMID:34800366
- EXD2 (exonuclease 3'-5' domain containing 2): located in, IDA; HTP PMID:34800366
- HSPA5: located in, IDA PMID:22689054
- HEBP1: located in, HTP PMID:34800366
- YWHAH: located in, IDA PMID:31906564
- TWNK: is active in, IBA | located in, HTP PMID:34800366; IEA
- GPAM: is active in, IBA | located in, HTP PMID:34800366; IEA
- DMAC2: located in, HTP PMID:34800366; ISS; IEA
- SLC25A5: located in, IDA; HDA (part of skeletal muscle tissue) PMID:20833797; HTP PMID:34800366; IEA
- AARS2: is active in, IBA | located in, IDA; IDA PMID:21549344; HTP PMID:34800366; IEA
- DNAJC30 (DnaJ heat shock protein family (Hsp40) member C30): located in, HTP PMID:34800366
- OGT: located in, EXP PMID:20824293; IEA
- SLC25A53: is active in, IBA | located in, HTP PMID:34800366
- BRI3BP: is active in, IBA | located in, IDA PMID:17943721; HTP PMID:34800366; IEA
- MTX3: located in, EXP PMID:26477565; HTP PMID:34800366; IEA
- ATP5MC2: located in, HTP PMID:34800366
- ECSIT: is active in, IBA | located in, IDA PMID:17344420; EXP PMID:25228397; HTP PMID:34800366; IEA
- TRIM39: located in, IDA PMID:19100260; IEA
- AK4 (adenylate kinase 4): located in, IDA; IDA PMID:19766732; IDA PMID:26980435; HTP PMID:34800366; 1 more
- PREPL: located in, HTP PMID:34800366
- PAGE4: located in, IDA PMID:25374899; IEA
- DHX32: located in, HTP PMID:34800366; IEA
- MTARC2: located in, IDA; HTP PMID:34800366; ISS; IEA
- HIBADH: is active in, IBA; IEA | located in, HTP PMID:34800366; IEA
- NDUFS6: located in, HTP PMID:34800366; IEA
- BBC3: is active in, IBA | located in, TAS PMID:26212789; IDA PMID:11463391; IDA PMID:11463392; EXP PMID:11572983; 2 more
- UBE3B: located in, IDA PMID:28003368
- STMP1: located in, HTP PMID:34800366
- TFB1M: located in, EXP PMID:11809803; HTP PMID:34800366; IEA
- LYRM4: is active in, IBA | located in, IDA PMID:17331979; EXP PMID:19454487; IDA PMID:23593335; NAS PMID:27519411; 2 more
- SLC25A14: located in, IDA PMID:20600837; HTP PMID:34800366; TAS PMID:9852133
- MRRF: is active in, IDA PMID:18782833; IBA | located in, HTP PMID:34800366; IEA
- ACSM4: located in, HTP PMID:34800366; ISS; IEA
- SIRT2: located in, HTP PMID:34800366; IEA
- FOXRED1: located in, IDA; IDA PMID:20858599; HTP PMID:34800366
- PPTC7: is active in, IBA | located in, HTP PMID:34800366
- MTHFD2L (methylenetetrahydrofolate dehydrogenase (NADP+ dependent) 2 like): is active in, IBA | located in, HTP PMID:34800366
- PNKD: is active in, IBA | located in, IDA; EXP PMID:15496428; EXP PMID:19124534; IDA PMID:19124534; 2 more
- SHMT2: is active in, IBA | located in, IDA; IDA PMID:17482557; IDA PMID:19513116; EXP PMID:21876188; 3 more
- TRIM27: located in, EXP PMID:24144979; IEA
- MGARP: located in, IDA; IDA PMID:16565373; IDA PMID:21447634; HTP PMID:34800366; 1 more
- COX14: is active in, IBA | located in, IDA; IDA PMID:22243966; IDA PMID:22356826; HTP PMID:34800366
- PTCD3: is active in, IBA | located in, IDA; IDA PMID:19427859; HTP PMID:34800366; IEA
- SLC25A30: located in, HTP PMID:34800366; IEA; ISS PMID:15809292
- XPNPEP3: is active in, IBA | located in, IDA; IDA PMID:20179356; IDA PMID:25609706; HTP PMID:34800366; 1 more
- TAFAZZIN: is active in, IDA PMID:38322995 | located in, IDA PMID:15304507; IDA PMID:19700766; HTP PMID:34800366
- PPM1K: is active in, IBA | located in, IDA; HTP PMID:34800366
- PDF: is active in, IBA | located in, EXP PMID:14532271; IDA PMID:15489958; HTP PMID:34800366; IEA
- OTC: is active in, IBA | located in, IDA; IDA PMID:3472484; HTP PMID:34800366; IDA PMID:6372096
- ATP7B: located in, HTP PMID:34800366; EXP PMID:9600907; IEA
- ACSF3: is active in, IBA | located in, IDA; EXP PMID:21841779; IDA PMID:21846720; HTP PMID:34800366; 1 more
- BCL2L2: located in, HTP PMID:34800366
- GOLPH3: located in, IDA PMID:16263763; HTP PMID:34800366
- KANSL2: is active in, IEA | located in, ISS; IEA
- PDHB: is active in, IDA PMID:2295468 | located in, IDA; NAS PMID:24534072; HTP PMID:34800366
- CHCHD7: is active in, IBA | located in, HTP PMID:34800366
- MRPS21: located in, IDA; EXP PMID:25838379; HTP PMID:34800366; IEA
- TIMCC: located in, HTP PMID:34800366
- UQCC3: located in, IDA; HTP PMID:34800366
- LYRM1: located in, HTP PMID:34800366; IEA
- UCP1: located in, HTP PMID:34800366; IDA PMID:9054939; IEA
- NT5DC2 (5'-nucleotidase domain containing 2): located in, HTP PMID:34800366
- ARL16: located in, EXP PMID:35196065; IEA
- AK3: located in, IDA; HTP PMID:34800366; IEA; ISS
- KANSL3: located in, IDA PMID:27768893; IEA
- SDR39U1: located in, HTP PMID:34800366
- SFXN3: located in, IDA; IDA PMID:30442778; HTP PMID:34800366; IEA
- GPT2: located in, HTP PMID:34800366
- MCAT: is active in, IBA | located in, IDA; IDA PMID:12882974; HTP PMID:34800366; IEA
- APEX2: located in, HTP PMID:34800366; IEA
- NUDT19: located in, HTP PMID:34800366
- DHRS4L2 (dehydrogenase/reductase 4 like 2): located in, HTP PMID:34800366
- PARG (poly(ADP-ribose) glycohydrolase): located in, EXP PMID:22433848; IEA
- COQ8A: located in, IDA; IDA PMID:25498144; IDA PMID:33988507; HTP PMID:34800366
- THEM4: is active in, IBA | located in, EXP PMID:19168129; EXP PMID:19421406; IDA PMID:19604401; HTP PMID:34800366; 1 more
- VDAC2: located in, IDA; HDA (part of skeletal muscle tissue) PMID:20833797; HTP PMID:34800366
- NCBP2AS2 (NCBP2 antisense 2 (head to head)): located in, HTP PMID:34800366
- MLDHR: located in, IDA PMID:33406399; IEA
- BCKDK: is active in, IBA | located in, IDA; TAS PMID:11839747; HDA (part of skeletal muscle tissue) PMID:20833797; HTP PMID:34800366
- DAOA: located in, IDA PMID:17684499; IDA PMID:21679769; EXP PMID:25078755; IEA
- KYAT1: is active in, IBA | located in, HTP PMID:34800366
- NDUFA1: located in, IDA; IDA PMID:16729965; HTP PMID:34800366
- HSPD1: located in, IDA; IDA PMID:17823127; IDA PMID:18086682; IDA PMID:21245038; 2 more
- RAB29: located in, IDA PMID:25767741
- SYBU: located in, HTP PMID:34800366
- NT5M (5',3'-nucleotidase, mitochondrial): located in, TAS PMID:10899995; HTP PMID:34800366; IEA
- XAF1: is active in, IBA | located in, IDA; IEA
- TANGO2: located in, IDA PMID:32909282; IDA PMID:35197517; IDA PMID:36961129; ISS; 1 more
- MRPL51: located in, IDA; EXP PMID:25278503; EXP PMID:25838379; IDA PMID:28892042; 2 more
- COX5A: located in, HTP PMID:34800366; IEA
- PRKCA: located in, HDA (part of skeletal muscle tissue) PMID:20833797
- ADCY10: is active in, IDA PMID:12110673 | located in, EXP PMID:12475901; HTP PMID:34800366; IEA
- UQCRH: located in, HDA (part of skeletal muscle tissue) PMID:20833797; HTP PMID:34800366
- NSUN3: located in, IDA PMID:27214402; IDA PMID:27356879; HTP PMID:34800366
- MRPL2: located in, IDA; EXP PMID:25278503; EXP PMID:25838379; IDA PMID:28892042; 2 more
- SLC25A18: located in, HTP PMID:34800366
- DNAJC11: located in, IDA; IDA PMID:25997101; HTP PMID:34800366; IEA
- OMA1: located in, HTP PMID:34800366; IEA
- SUCLA2: is active in, IDA PMID:15877282; IBA | located in, IDA; IDA PMID:10727444; EXP PMID:17287286; HDA (part of skeletal muscle tissue) PMID:20833797; 4 more
- TMEM65: is active in, IBA | located in, HTP PMID:34800366
- MT-ATP8: located in, IC PMID:12110673; HTP PMID:34800366
- TMEM126A: is active in, IBA | located in, IDA; IDA PMID:19327736; HTP PMID:34800366
- NDUFS5: located in, IDA PMID:16826196; HTP PMID:34800366
- RMDN2: is active in, IBA | located in, HTP PMID:34800366
- HIGD1A: is active in, IBA | located in, IDA; HTP PMID:34800366; IEA
- PDHA2: located in, IDA; NAS PMID:24534072; HTP PMID:34800366; IEA
- DAP3: located in, IDA; IDA PMID:20563667; HTP PMID:34800366; IEA
- ABAT: is active in, IBA | located in, IDA; HTP PMID:34800366; ISS
- ATP5MK: located in, IDA; IMP PMID:29917077; HTP PMID:34800366; IEA
- TRMU: is active in, IBA | located in, IDA; EXP PMID:16826519; HTP PMID:34800366; ISS; 1 more
- YME1L1: located in, IDA; EXP PMID:26923599; IDA PMID:27495975; HTP PMID:34800366; 1 more
- COX6A2: located in, HTP PMID:34800366
- CYB5R1: is active in, IBA | located in, HDA (part of skeletal muscle tissue) PMID:20833797; HTP PMID:34800366
- CYB5R3: is active in, IBA | located in, HDA (part of skeletal muscle tissue) PMID:20833797; HTP PMID:34800366
- PCCA: is active in, IBA | located in, IDA; HTP PMID:34800366
- PCK2: is active in, IDA PMID:38720107; IBA | located in, IDA; HTP PMID:34800366; IDA PMID:8645161; TAS PMID:8645161; 1 more
- RPS6KB1: located in, IDA PMID:17936702; IEA
- NTHL1: located in, HTP PMID:34800366; EXP PMID:9611236; IEA
- MRPS22: located in, IDA; EXP PMID:25838379; HTP PMID:34800366; IEA
- MRPL19: located in, IDA; EXP PMID:25278503; EXP PMID:25838379; IDA PMID:28892042; 2 more
- MPC1: located in, IDA; HTP PMID:34800366
- MRPL54: located in, EXP PMID:25838379; IDA PMID:28892042; HTP PMID:34800366; IEA
- DDX28: is active in, IBA | located in, IDA; EXP PMID:11350955; HTP PMID:34800366; IEA
- ECI2 (enoyl-CoA delta isomerase 2): is active in, IBA | located in, IDA; HTP PMID:34800366; ISS; IEA
- SMIM10L1: located in, HTP PMID:34800366
- OXCT1: is active in, IBA | located in, IDA; NAS PMID:10964512; IDA (part of sperm) PMID:11756565; HTP PMID:34800366; 1 more

GO term: mitochondrion
A semiautonomous, self replicating organelle that occurs in varying numbers, shapes, and sizes in the cytoplasm of virtually all eukaryotic cells. It is notably the site of tissue respiration.
Identifier: GO:0005739
Synonyms: mitochondria
Parent terms: is a intracellular membrane-bounded organelle; part of cytoplasm
Child terms with annotated genes: mitochondrial envelope (856); mitochondrial matrix (557); mitochondrial protein-containing complex (183)
